# trunk musculature

Organism: Danio rerio
Source: Alliance of Genome Resources curated wild-type expression
Aspect: zebrafish anatomy
Further genes annotated only to more specific terms: 845

Muscle system in the trunk.

Genes expressed here (130):
- hspd1 (heat shock protein family D (Hsp60) member 1): (Adult, expression assay) PMID:15732137
- unc45b (unc-45 myosin chaperone B): (Segmentation:20-25 somites, immunohistochemistry) PMID:24613615; (Pharyngula:Prim-5, immunohistochemistry) PMID:24613615; 6 more
- melk (maternal embryonic leucine zipper kinase): (Adult, RT-PCR) PMID:16024803
- popdc2 (popeye domain cAMP effector 2): (Adult, immunohistochemistry) PMID:26642364
- pitx3 (paired-like homeodomain 3): (Larval:Day 4, RNA in situ) PMID:15804565
- smyd1b (SET and MYND domain containing 1b): (Segmentation:26+ somites, RNA in situ) PMID:33958316; (Hatching:Long-pec, RNA in situ) PMID:33958316; 1 more
- myf5 (myogenic factor 5): (Pharyngula:Prim-15, RNA in situ) PMID:23936160
- galnt18a (UDP-N-acetyl-alpha-D-galactosamine:polypeptide N-acetylgalactosaminyltransferase 18a): (Hatching:Long-pec, RNA in situ) PMID:25026003
- smad4a (SMAD family member 4a): (Pharyngula:Prim-5, RNA in situ) PMID:27477184; (Adult, RT-PCR) PMID:27477184; 1 more
- aldh2.2 (aldehyde dehydrogenase 2 family member, tandem duplicate 2): (Adult, RT-PCR) PMID:17312945
- gpatch3 (G-patch domain containing 3): (Larval:Protruding-mouth, immunohistochemistry) PMID:28397860; (Hatching:Long-pec, immunohistochemistry) PMID:28397860
- ckma (creatine kinase, M-type a): (Adult, expression assay) PMID:15732137
- mylpfa (myosin light chain, phosphorylatable, fast skeletal muscle a): (Larval:Day 5, RNA in situ) PMID:23821038; (Larval:Day 4, RNA in situ) PMID:23821038
- ptch2 (patched 2): (Pharyngula:Prim-15, RNA in situ) PMID:24171105
- lama4 (laminin subunit alpha 4): (Pharyngula:Prim-5, RNA in situ) PMID:21246659; (Hatching:Long-pec, RNA in situ) PMID:21246659; 1 more
- lamb2 (laminin subunit beta 2): (Hatching:Long-pec, RNA in situ) PMID:21246659; (Larval:Protruding-mouth, RNA in situ) PMID:21246659; 2 more
- polr2d (RNA polymerase II subunit D): (Adult, RT-PCR) PMID:17492136
- cpt1b (carnitine palmitoyltransferase 1B (muscle)): (Larval:Day 4, RNA in situ) PMID:39590187
- myo18b (myosin XVIIIB): (Pharyngula:Prim-5, RNA in situ) PMID:28104788
- ldb3a (LIM domain binding 3a): (Larval:Day 5, RNA in situ)
- gja2 (gap junction protein, alpha 2): (Hatching:Long-pec, RNA in situ) PMID:22075003; (Pharyngula:Prim-5, RNA in situ) PMID:22075003
- tpm1 (tropomyosin 1 (alpha)): (Larval:Day 5, RNA in situ)
- pyroxd1 (pyridine nucleotide-disulphide oxidoreductase domain 1): (Pharyngula:Prim-5, RNA in situ) PMID:27745833
- adrb2a (adrenoceptor beta 2, surface a): (Adult, RT-PCR) PMID:19540320
- six1b (SIX homeobox 1b): (Segmentation:20-25 somites, RNA in situ) PMID:31023879; (Pharyngula:Prim-5, RNA in situ) PMID:31023879; 1 more
- ryr3 (ryanodine receptor 3): (Adult, RT-PCR) PMID:19755169
- cacnb1 (calcium voltage-gated channel auxiliary subunit beta 1): (Hatching:Long-pec, RNA in situ) PMID:16368137
- wt1a (WT1 transcription factor a): (Adult, RT-PCR) PMID:16292775
- mmp2 (matrix metallopeptidase 2): (Larval:Protruding-mouth, immunohistochemistry) PMID:31795436
- dnmt3bb.2 (DNA methyltransferase 3 beta, tandem duplicate b.2): (Larval:Protruding-mouth, RNA in situ) PMID:19946145
- ywhaqb (tyrosine 3-monooxygenase/tryptophan 5-monooxygenase activation protein, theta polypeptide b): (Adult, RT-PCR) PMID:17492136
- gle1 (GLE1 RNA export mediator): (Larval:Day 4, RNA in situ) PMID:30165106
- ncoa2 (nuclear receptor coactivator 2): (Adult, RT-PCR) PMID:18248177
- myh7 (myosin heavy chain 7): (Hatching:Long-pec, RNA in situ) PMID:16719917
- eef1a1l1 (eukaryotic translation elongation factor 1 alpha 1, like 1): (Adult, RT-PCR) PMID:17492136
- park7 (parkinson protein 7): (Adult, northern) PMID:16942755; (Adult, western) PMID:16942755
- sdha (succinate dehydrogenase complex, subunit A, flavoprotein (Fp)): (Adult, RT-PCR) PMID:17492136
- lamc3 (laminin subunit gamma 3): (Pharyngula:Prim-5, RNA in situ) PMID:21246659
- tbp (TATA box binding protein): (Adult, RT-PCR) PMID:17492136
- kars1 (lysyl-tRNA synthetase 1): (Pharyngula:Prim-5, RNA in situ) PMID:34172899
- tpi1b (triosephosphate isomerase 1b): (Adult, expression assay) PMID:15732137
- kras (KRas proto-oncogene, GTPase): (Adult, RT-PCR) PMID:18682746
- lepr (leptin receptor): (Larval:Day 4, RNA in situ) PMID:19941865; (Larval:Protruding-mouth, RNA in situ) PMID:19941865; 1 more
- sulf1 (sulfatase 1): (Pharyngula:Prim-5, RNA in situ) PMID:23583585
- tuba1b (tubulin, alpha 1b): (Adult, RT-PCR) PMID:17492136
- tfa (transferrin-a): (Adult, expression assay) PMID:15732137
- smyhc1 (slow myosin heavy chain 1): (Pharyngula:Prim-5, RNA in situ) PMID:26544721
- tnni4b.2 (troponin I4b, tandem duplicate 2): (Larval:Protruding-mouth, RNA in situ) PMID:19602390; (Larval:Day 4, RNA in situ) PMID:19602390
- lamc1 (laminin subunit gamma 1): (Pharyngula:Prim-5, RNA in situ) PMID:21246659; (Hatching:Long-pec, RNA in situ) PMID:21246659; 2 more
- hsd17b2 (hydroxysteroid 17-beta dehydrogenase 2): (Adult, RT-PCR) PMID:17085046
- eno3 (enolase 3, (beta, muscle)): (Adult, expression assay) PMID:15732137
- dre-mir-216a (microRNA 216a-1): (Larval:Day 5, RNA in situ) PMID:15919954
- sema4d (sema domain, immunoglobulin domain (Ig), transmembrane domain (TM) and short cytoplasmic domain, (semaphorin) 4D): (Segmentation:14-19 somites, RNA in situ) PMID:23466355
- rpl13a (ribosomal protein L13a): (Adult, RT-PCR) PMID:17492136
- tnni1b (troponin I type 1b (skeletal, slow)): (Larval:Protruding-mouth, RNA in situ) PMID:19602390; (Larval:Day 4, RNA in situ) PMID:19602390
- suclg1 (succinate-CoA ligase GDP/ADP-forming subunit alph): (Larval:Day 5, RNA in situ)
- foxl1 (forkhead box L1): (Adult, RT-PCR) PMID:16980626
- ccnh (cyclin H): (Adult, RT-PCR) PMID:17287831
- hsp90aa1.2 (heat shock protein 90 alpha family class A member 1, tandem duplicate 2): (Hatching:Long-pec, RNA in situ) PMID:17586488; (Pharyngula:Prim-5, RNA in situ) PMID:17586488
- myod1 (myogenic differentiation 1): (Pharyngula:Prim-5, RNA in situ) PMID:30467143; (Hatching:Long-pec, RNA in situ) PMID:23144999
- ddx39ab (DExD-box helicase 39Ab): (Pharyngula:Prim-5, RNA in situ) PMID:29636379
- myf6 (myogenic factor 6): (Hatching:Long-pec, RNA in situ) PMID:17638597; (Larval:Day 5, RNA in situ) PMID:17638597; 1 more
- tnni2a.4 (troponin I type 2a (skeletal, fast), tandem duplicate 4): (Larval:Day 4, RNA in situ) PMID:19602390; (Larval:Protruding-mouth, RNA in situ) PMID:19602390
- lamb4 (laminin subunit beta 4): (Pharyngula:Prim-5, RNA in situ) PMID:21246659; (Hatching:Long-pec, RNA in situ) PMID:21246659
- gapdhs (glyceraldehyde-3-phosphate dehydrogenase, spermatogenic): (Adult, RT-PCR) PMID:17492136
- lamb1a (laminin subunit beta 1a): (Pharyngula:Prim-5, RNA in situ) PMID:21246659
- csrp3 (cysteine and glycine rich protein 3): (Larval:Day 5, RNA in situ) PMID:30826063; (Larval:Protruding-mouth, RNA in situ) PMID:30826063
- lpar1 (lysophosphatidic acid receptor 1): (Pharyngula:Prim-15, RNA in situ) PMID:18606866
- cdk7 (cyclin dependent kinase 7): (Adult, RT-PCR) PMID:17287831
- dre-mir-23b (microRNA 23b): (Larval:Protruding-mouth, RNA in situ) PMID:27471470
- actn3a (actinin alpha 3a): (Larval:Day 4, RNA in situ) PMID:19842183
- ckmt2b (creatine kinase, mitochondrial 2b (sarcomeric)): (Adult, expression assay) PMID:15732137; (Larval:Day 5, RNA in situ)
- tp73 (tumor protein p73): (Adult, RT-PCR) PMID:15541366
- cyp2p6 (cytochrome P450, family 2, subfamily P, polypeptide 6): (Adult, RT-PCR) PMID:17157820
- mir3906 (microRNA mir-3906): (Larval:Days 7-13, RNA in situ) PMID:23936160; (Hatching:Long-pec, RNA in situ) PMID:23936160; 1 more
- tpma (alpha-tropomyosin): (Pharyngula:Prim-5, RNA in situ) PMID:12091302; (Adult, expression assay) PMID:15732137
- homer1b (homer scaffold protein 1b): (Pharyngula:Prim-15, RNA in situ) PMID:23936160; (Pharyngula:Prim-25, RNA in situ) PMID:23936160; 2 more
- cenpv (centromere protein V): (Larval:Day 4, RNA in situ) PMID:30165106
- zgc:55558 (zgc:55558): (Adult, RT-PCR) PMID:18682746
- zgc:66156 (zgc:66156): (Larval:Day 5, RNA in situ)
- mdh2 (malate dehydrogenase 2, NAD (mitochondrial)): (Larval:Day 5, RNA in situ)
- galnt8b.1 (polypeptide N-acetylgalactosaminyltransferase 8b, tandem duplicate 1): (Larval:Protruding-mouth, RNA in situ) PMID:25026003
- pdlim7 (PDZ and LIM domain 7): (Adult, expression assay) PMID:15732137; (Hatching:Long-pec, RNA in situ) PMID:19895804
- mir133a-1 (microRNA 133a-1): (Larval:Day 5, RNA in situ) PMID:15919954
- sgcb (sarcoglycan, beta (dystrophin-associated glycoprotein)): (Larval:Day 4, RNA in situ) PMID:18459070; (Larval:Day 4, immunohistochemistry) PMID:18459070
- shox (shox homeobox): (Larval:Protruding-mouth, RNA in situ) PMID:25483930
- actb2 (actin, beta 2): (Adult, RT-PCR) PMID:17492136
- hsp90aa1.1 (heat shock protein 90 alpha family class A member 1, tandem duplicate 1): (Pharyngula:Prim-5, RNA in situ) PMID:17586488; (Pharyngula:Prim-5, RNA in situ) PMID:33958316; 3 more
- adrb2b (adrenoceptor beta 2, surface b): (Adult, RT-PCR) PMID:19540320
- aldh2.1 (aldehyde dehydrogenase 2 family member, tandem duplicate 1): (Adult, RT-PCR) PMID:17312945
- six1a (SIX homeobox 1a): (Segmentation:20-25 somites, RNA in situ) PMID:31023879; (Pharyngula:Prim-5, RNA in situ) PMID:31023879
- myhc4 (myosin heavy chain 4): (Pharyngula:Prim-5, RNA in situ) PMID:26544721
- lama2 (laminin subunit alpha 2): (Juvenile:Days 45-89, RNA in situ) PMID:21246659; (Larval:Protruding-mouth, RNA in situ) PMID:21246659; 2 more
- vcp (valosin containing protein): (Segmentation:14-19 somites, RNA in situ) PMID:22549779; (Hatching:Long-pec, RNA in situ) PMID:22549779; 6 more
- myog (myogenin): (Hatching:Long-pec, RNA in situ) PMID:24803652
- smyd3 (SET and MYND domain containing 3): (Adult, RT-PCR) PMID:21887258
- naa80 (N-alpha-acetyltransferase 80, NatH catalytic subunit): (Adult, RT-PCR) PMID:39384430; (Pharyngula:Prim-5, RNA in situ) PMID:39384430
- myl13 (myosin, light chain 13): (Larval:Day 5, RNA in situ)
- six4a (SIX homeobox 4a): (Segmentation:20-25 somites, RNA in situ) PMID:31023879; (Pharyngula:Prim-5, RNA in situ) PMID:31023879
- myl1 (myosin, light chain 1, alkali; skeletal, fast): (Larval:Day 5, RNA in situ)
- hspg2 (heparan sulfate proteoglycan 2): (Larval:Day 5, RNA in situ) PMID:18426981; (Hatching:Long-pec, immunohistochemistry) PMID:18426981
- mir1-1 (microRNA 1-1): (Pharyngula:Prim-15, expression assay) PMID:17191618; (Larval:Days 7-13, expression assay) PMID:17191618; 3 more
- dmd (dystrophin): (Larval:Day 4, RNA in situ) PMID:18459070
- ckmb (creatine kinase, M-type b): (Adult, expression assay) PMID:15732137
- atp5pd (ATP synthase peripheral stalk subunit d): (Larval:Day 5, RNA in situ)
- ryr1b (ryanodine receptor 1b (skeletal)): (Adult, RT-PCR) PMID:19755169
- dag1 (dystroglycan 1): (Larval:Day 4, western) PMID:17509131; (Hatching:Pec-fin, western) PMID:17509131; 21 more
- ampd1 (adenosine monophosphate deaminase 1 (isoform M)): (Larval:Day 5, RNA in situ)
- actn3b (actinin alpha 3b): (Larval:Day 4, RNA in situ) PMID:19842183
- notum2 (notum pectinacetylesterase 2): (Larval:Day 5, RNA in situ) PMID:23365253; (Larval:Protruding-mouth, RNA in situ) PMID:23365253
- casr (calcium sensing receptor): (Juvenile:Days 30-44, RNA in situ) PMID:23911792
- b2m (beta-2-microglobulin): (Adult, RT-PCR) PMID:17492136
- ppm1kb (protein phosphatase, Mg2+/Mn2+ dependent 1Kb): (Adult, RT-PCR) PMID:17374715
- ifi44a7 (interferon induced protein 44a7): (Larval:Days 7-13, RNA in situ)
- suv39h1a (SUV39H1 histone lysine methyltransferase a): (Adult, RT-PCR) PMID:16980612
- hprt1 (hypoxanthine phosphoribosyltransferase 1): (Adult, RT-PCR) PMID:17492136
- ryr1a (ryanodine receptor 1a (skeletal)): (Adult, RT-PCR) PMID:19755169
- musk (muscle, skeletal, receptor tyrosine kinase): (Adult, RT-PCR) PMID:15543140; (Larval:Protruding-mouth, RNA in situ) PMID:15543140
- smyd1a (SET and MYND domain containing 1a): (Pharyngula:Prim-5, RNA in situ) PMID:33958316; (Hatching:Long-pec, RNA in situ) PMID:33958316; 1 more
- ush1c (Usher syndrome 1C): (Larval:Day 5, RNA in situ) PMID:21757509
- msc (musculin (activated B-cell factor-1)): (Larval:Protruding-mouth, RNA in situ) PMID:21347725
- atp2a1 (ATPase sarcoplasmic/endoplasmic reticulum Ca2+ transporting 1): (Pharyngula:Prim-5, RNA in situ) PMID:23936160
- vps51 (VPS51 subunit of GARP complex): (Adult, RT-PCR) PMID:16581006
- ttn.1 (titin, tandem duplicate 1): (Larval:Day 5, RNA in situ)
- wt1b (WT1 transcription factor b): (Adult, RT-PCR) PMID:16292775
- nras (NRAS proto-oncogene, GTPase): (Adult, RT-PCR) PMID:18682746
- tnnc1b (troponin C type 1b (slow)): (Larval:Day 5, RNA in situ); (Larval:Day 4, RNA in situ) PMID:19842183
- cnr2 (cannabinoid receptor 2): (Adult, RT-PCR) PMID:17126498
- desma (desmin a): (Adult, expression assay) PMID:15732137
- popdc1 (popeye domain cAMP effector 1): (Adult, immunohistochemistry) PMID:26642364

Identifier: ZFA:0000473
Synonyms: body musculature
Parent terms: is a musculature system
Child terms with annotated genes: infracarinalis (1); superficial lateralis (4); supracarinalis (3); hypaxialis (6); myotome (900)
